GO term: positive regulation of cilium assembly
Species: Homo sapiens
Database: Gene Ontology annotations
Description: Any process that activates or increases the frequency, rate or extent of the formation of a cilium.
Identifier: GO:0045724
Synonyms: up regulation of cilium assembly; up-regulation of cilium assembly; upregulation of cilium assembly
Parent terms: is a positive regulation of plasma membrane bounded cell projection assembly; is a regulation of cilium assembly; is a positive regulation of organelle assembly
Regulates: positively regulates cilium assembly
Child terms with annotated genes: positive regulation of non-motile cilium assembly (5); positive regulation of motile cilium assembly (1)
Aspect: biological process
Evidence codes: IBA biological aspect of ancestor; IDA direct assay; IEA electronic annotation; IMP mutant phenotype; ISS sequence or structural similarity

Genes annotated directly (19):
- MNS1 (meiosis specific nuclear structural 1): involved in, IEA
- MARK4 (microtubule affinity regulating kinase 4): involved in, IMP PMID:23400999
- KCTD10 (potassium channel tetramerization domain containing 10): involved in, IDA PMID:29358211
- CROCC (ciliary rootlet coiled-coil, rootletin): involved in, IMP PMID:27623382
- CUL3 (cullin 3): involved in, IDA PMID:29358211
- HTT (huntingtin): acts upstream of or within, IMP (part of neuron) PMID:21985783
- IFT20 (intraflagellar transport 20): involved in, IMP PMID:17604723
- BBS4 (Bardet-Biedl syndrome 4): involved in, ISS
- KCTD17 (potassium channel tetramerization domain containing 17): involved in, IMP PMID:25270598; IBA
- RBX1 (ring-box 1): involved in, IDA PMID:29358211
- RAB11FIP3 (RAB11 family interacting protein 3): involved in, IMP PMID:25673879; IDA PMID:26258637; IMP PMID:31204173
- ENTR1 (endosome associated trafficking regulator 1): involved in, IMP PMID:27767179; IBA
- RABL3 (RAB, member of RAS oncogene family like 3): involved in, IMP PMID:36052645
- SAXO1 (stabilizer of axonemal microtubules 1): involved in, IMP PMID:25673876
- PPP1R35 (protein phosphatase 1 regulatory subunit 35): involved in, ISS; IBA; IEA
- IFT88 (intraflagellar transport 88): involved in, IMP PMID:17604723
- FUZ (fuzzy planar cell polarity protein): involved in, IMP PMID:21840926
- TAPT1 (transmembrane anterior posterior transformation 1): involved in, IDA PMID:26365339; IBA
- CCDC88A (coiled-coil and HOOK domain protein 88A): involved in, IMP PMID:27623382

Genes annotated directly: involved in, ISS; IEA (5):
ARHGAP35 CCP110 CEP120 GSK3B TMEM216

Further genes annotated to more specific terms (6):
CEP135, HAP1, SEPTIN7, SEPTIN9, WRAP73, ZMYND10
